Disease: intermediate coronary syndrome
Species: Danio rerio
Database: Alliance of Genome Resources disease annotations
Description: Precordial pain at rest, which may precede a MYOCARDIAL INFARCTION.
Identifier: DOID:8805
Synonyms: angina at rest; anginal chest pain at rest; impending infarction; Myocardial Preinfarction Syndrome; myocardial preinfarction syndromes; Preinfarction Angina
Parent terms: is a coronary artery disease; is a Angina Pectoris
Child terms with annotated genes: Prinzmetal angina (1)
Evidence codes: IEA electronic annotation

Associated genes (38):
- mir126a (microRNA 126a): marker via orthology, IEA based on MIR126 (Hsa)
- bdnf (brain derived neurotrophic factor): marker via orthology, IEA based on BDNF (Hsa)
- dre-mir-21-1 (microRNA 21-1): marker via orthology, IEA based on MIR21 (Hsa)
- sod3b (superoxide dismutase 3, extracellular b): marker via orthology, IEA based on SOD3 (Hsa)
- selp (selectin P): marker via orthology, IEA based on SELP (Hsa)
- agtr1b (angiotensin II receptor, type 1b): marker via orthology, IEA based on AGTR1 (Hsa)
- edn1 (endothelin 1): marker via orthology, IEA based on EDN1 (Hsa)
- akt1 (AKT serine/threonine kinase 1): marker via orthology, IEA based on AKT1 (Hsa)
- serpinc1 (serpin peptidase inhibitor, clade C (antithrombin), member 1): implicated via orthology, IEA based on SERPINC1 (Hsa)
- itgam.2 (integrin, alpha M (complement component 3 receptor 3 subunit), tandem duplicate 2): marker via orthology, IEA based on ITGAM (Hsa)
- apoa4b.2 (apolipoprotein A4 b, tandem duplicate 2): marker via orthology, IEA based on APOA4 (Hsa)
- ptena (phosphatase and tensin homolog A): marker via orthology, IEA based on PTEN (Hsa)
- f7i (coagulation factor VIIi): marker via orthology, IEA based on F7 (Hsa)
- sele (selectin E): marker via orthology, IEA based on SELP (Hsa)
- crp4 (C-reactive protein 4): marker via orthology, IEA based on CRP (Hsa)
- itih3b.2 (inter-alpha-trypsin inhibitor heavy chain 3b, tandem duplicate 2): implicated via orthology, IEA based on ITIH4 (Hsa)
- ace (angiotensin I converting enzyme (peptidyl-dipeptidase A) 1): marker via orthology, IEA based on ACE (Hsa)
- txnb (thioredoxin b): marker via orthology, IEA based on TXN (Hsa)
- ptenb (phosphatase and tensin homolog B): marker via orthology, IEA based on PTEN (Hsa)
- itih3b.1 (inter-alpha-trypsin inhibitor heavy chain 3b, tandem duplicate 1): implicated via orthology, IEA based on ITIH4 (Hsa)
- itga2.3 (integrin, alpha 2 (CD49B, alpha 2 subunit of VLA-2 receptor), tandem duplicate 3): implicated via orthology, IEA based on ITGA2 (Hsa)
- apoa4a (apolipoprotein A4 a): marker via orthology, IEA based on APOA4 (Hsa)
- hmgcrb (3-hydroxy-3-methylglutaryl-CoA reductase b): implicated via orthology, IEA based on HMGCR (Hsa)
- f7 (coagulation factor VII): marker via orthology, IEA based on F7 (Hsa)
- apcs (amyloid P component, serum): marker via orthology, IEA based on CRP (Hsa)
- agt (angiotensinogen): marker via orthology, IEA based on AGT (Hsa)
- hmgcra (3-hydroxy-3-methylglutaryl-CoA reductase a): implicated via orthology, IEA based on HMGCR (Hsa)
- apoa4b.1 (apolipoprotein A4 b, tandem duplicate 1): marker via orthology, IEA based on APOA4 (Hsa)
- dre-mir-21-2 (microRNA 21-2): marker via orthology, IEA based on MIR21 (Hsa)
- apoa4b.3 (apolipoprotein A4 b, tandem duplicate 3): marker via orthology, IEA based on APOA4 (Hsa)
- crp6 (C-reactive protein 6): marker via orthology, IEA based on CRP (Hsa)
- sod3a (superoxide dismutase 3, extracellular a): marker via orthology, IEA based on SOD3 (Hsa)
- agtr1a (angiotensin II receptor, type 1a): marker via orthology, IEA based on AGTR1 (Hsa)
- crp3 (C-reactive protein 3): marker via orthology, IEA based on CRP (Hsa)
- txna (thioredoxin a): marker via orthology, IEA based on TXN (Hsa)
- itga2.2 (integrin subunit alpha 2, tandem duplicate 2): implicated via orthology, IEA based on ITGA2 (Hsa)
- crp7 (C-reactive protein 7): marker via orthology, IEA based on CRP (Hsa)
- crp5 (c-reactive protein, pentraxin-related 5): marker via orthology, IEA based on CRP (Hsa)

Further genes annotated to more specific terms (1):
icam3
